# regulation of branching involved in salivary gland morphogenesis

Organism: Macaca mulatta
Source: Gene Ontology annotations
Aspect: biological process
Evidence codes: IBA biological aspect of ancestor

Any process that modulates the rate, frequency, or extent of branching morphogenesis in the salivary gland epithelium.

Genes annotated directly (1):
- BTBD7 (BTB domain containing 7): involved in, IBA

Identifier: GO:0060693
Parent terms: is a regulation of morphogenesis of a branching structure; is a regulation of morphogenesis of an epithelium; is a regulation of animal organ morphogenesis
Regulates: regulates branching involved in salivary gland morphogenesis
